Set: hip geometry
Species: Homo sapiens
Database: Harmonizome dataset GAD Gene-Disease Associations
Description: Measurements of the hip. (Experimental Factor Ontology, EFO_0004685)
Set type: disease
Association: gene-disease associations curated from genetic association studies
Measurement: genetic association by data aggregation from genome-wide association and other genetic association studies

Genes (7):
- KCNH8 (potassium voltage-gated channel subfamily H member 8)
- ZNF366 (zinc finger protein 366)
- PHACTR1 (phosphatase and actin regulator 1)
- ERC2 (ELKS/RAB6-interacting/CAST family member 2)
- NRG1 (neuregulin 1)
- VAMP1 (vesicle associated membrane protein 1)
- ADGRV1 (adhesion G protein-coupled receptor V1)
